lattice corneal dystrophy type I
Homo sapiens, GenCC gene-disease validity submissions

Identifier: MONDO:0007380

Genes (1):
- TGFBI (transforming growth factor beta induced): supportive (autosomal dominant, Orphanet) PMID:12770961; definitive (autosomal dominant, G2P)
